Organism: Homo sapiens
Source: Enrichr library Jensen COMPARTMENTS
Set type: proteins located in a subcellular compartment
Resource: http://compartments.jensenlab.org/

Genes (109):
- MIS12 (MIS12 kinetochore complex component)
- STAG2 (STAG2 cohesin complex component)
- CENPE (centromere protein E)
- RCC2 (regulator of chromosome condensation 2)
- NUMA1 (nuclear mitotic apparatus protein 1)
- VPS72 (vacuolar protein sorting 72 homolog)
- SULT1A3 (sulfotransferase family 1A member 3)
- CLASP1 (cytoplasmic linker associated protein 1)
- SPDL1 (spindle apparatus coiled-coil protein 1)
- CENPL (centromere protein L)
- AURKB (aurora kinase B)
- BUB1B (BUB1 mitotic checkpoint serine/threonine kinase B)
- KIF4A (kinesin family member 4A)
- PPP1R7 (protein phosphatase 1 regulatory subunit 7)
- SPC24 (SPC24 component of NDC80 kinetochore complex)
- NSL1 (NSL1 component of MIS12 kinetochore complex)
- HOXD13 (homeobox D13)
- CKAP5 (cytoskeleton associated protein 5)
- ODF2 (outer dense fiber of sperm tails 2)
- CDK1 (cyclin dependent kinase 1)
- TACC3 (transforming acidic coiled-coil containing protein 3)
- AURKC (aurora kinase C)
- RANGAP1 (Ran GTPase activating protein 1)
- DYNLT3 (dynein light chain Tctex-type 3)
- CDCA2 (cell division cycle associated 2)
- CHAMP1 (chromosome alignment maintaining phosphoprotein 1)
- SPAG5 (sperm associated antigen 5)
- CDC20 (cell division cycle 20)
- KNSTRN (kinetochore localized astrin (SPAG5) binding protein)
- NUP107 (nucleoporin 107)
- SGO1 (shugoshin 1)
- CCNB1 (cyclin B1)
- TPX2 (TPX2 microtubule nucleation factor)
- CENPC (centromere protein C)
- NUF2 (NUF2 component of NDC80 kinetochore complex)
- KIF15 (kinesin family member 15)
- PPP2CA (protein phosphatase 2 catalytic subunit alpha)
- BUB1 (BUB1 mitotic checkpoint serine/threonine kinase)
- SKA2 (spindle and kinetochore associated complex subunit 2)
- NR6A1 (nuclear receptor subfamily 6 group A member 1)
- KIF2C (kinesin family member 2C)
- ESPL1 (extra spindle pole bodies like 1, separase)
- CENPQ (centromere protein Q)
- SGO2 (shugoshin 2)
- RCC1 (regulator of chromosome condensation 1)
- SULT1A1 (sulfotransferase family 1A member 1)
- CENPS (centromere protein S)
- USP7 (ubiquitin specific peptidase 7)
- SCIN (scinderin)
- CLASP2 (cytoplasmic linker associated protein 2)
- ZWINT (ZW10 interacting kinetochore protein)
- GOLGA4 (golgin A4)
- KNTC1 (kinetochore associated 1)
- CSPP1 (centrosome and spindle pole associated protein 1)
- MAPRE2 (microtubule associated protein RP/EB family member 2)
- NDEL1 (nudE neurodevelopment protein 1 like 1)
- CENPW (centromere protein W)
- MDM4 (MDM4 regulator of p53)
- NDC80 (NDC80 kinetochore complex component)
- DCPS (decapping enzyme, scavenger)
- DAB2IP (DAB2 interacting protein)
- ZWILCH (zwilch kinetochore protein)
- INCENP (inner centromere protein)
- KNL1 (kinetochore scaffold 1)
- PCNT (pericentrin)
- SKA1 (spindle and kinetochore associated complex subunit 1)
- PTTG1 (PTTG1 regulator of sister chromatid separation, securin)
- BCAS2 (BCAS2 pre-mRNA processing factor)
- TRAIP (TRAF interacting protein)
- CLIP1 (CAP-Gly domain containing linker protein 1)
- COLEC12 (collectin subfamily member 12)
- BUB3 (BUB3 mitotic checkpoint protein)
- KAT2B (lysine acetyltransferase 2B)
- DLGAP5 (DLG associated protein 5)
- KIF11 (kinesin family member 11)
- DSN1 (DSN1 component of MIS12 kinetochore complex)
- KIF2B (kinesin family member 2B)
- KIFC1 (kinesin family member C1)
- PAFAH1B1 (platelet activating factor acetylhydrolase 1b regulatory subunit 1)
- MAPK6 (mitogen-activated protein kinase 6)
- KIF2A (kinesin family member 2A)
- CENPH (centromere protein H)
- CIB3 (calcium and integrin binding family member 3)
- CENPT (centromere protein T)
- CAMKMT (calmodulin-lysine N-methyltransferase)
- CENPU (centromere protein U)
- TUBGCP3 (tubulin gamma complex component 3)
- ZNF207 (zinc finger protein 207)
- PLK1 (polo like kinase 1)
- NDE1 (nudE neurodevelopment protein 1)
- MXD3 (MAX dimerization protein 3)
- KIF18A (kinesin family member 18A)
- MAD2L1 (mitotic arrest deficient 2 like 1)
- ERG (ETS transcription factor ERG)
- NUSAP1 (nucleolar and spindle associated protein 1)
- NEK2 (NIMA related kinase 2)
- SMC1A (structural maintenance of chromosomes 1A)
- MTUS2 (microtubule associated scaffold protein 2)
- AURKA (aurora kinase A)
- SKA3 (spindle and kinetochore associated complex subunit 3)
- ASPSCR1 (ASPSCR1 tether for SLC2A4, UBX domain containing)
- PTPA (protein phosphatase 2 phosphatase activator)
- HASPIN (histone H3 associated protein kinase)
- CENPF (centromere protein F)
- CENPI (centromere protein I)
- AKAP9 (A-kinase anchoring protein 9)
- CENPA (centromere protein A)
- CLASRP (CLK4 associating serine/arginine rich protein)
- DIS3 (DIS3 exosome endoribonuclease and 3'-5' exoribonuclease)

Set: Kinetochore microtubule
